GO term: serine-type D-Ala-D-Ala carboxypeptidase activity
Species: Pseudomonas aeruginosa PAO1
Database: Gene Ontology annotations
Description: Catalysis of the reaction: (Ac)2-L-Lys-D-alanyl-D-alanine + H2O = (Ac)2-L-Lys-D-alanine + D-alanine.
Identifier: GO:0009002
Parent terms: is a serine-type carboxypeptidase activity
Aspect: molecular function
Evidence codes: IBA biological aspect of ancestor; IDA direct assay; IEA electronic annotation; ISS sequence or structural similarity

Genes annotated directly (3):
- pbpG (D-alanyl-D-alanine endopeptidase): enables, IDA PMID:23629710; IEA
- ponA (penicillin-binding protein 1A): enables, IEA; ISS
- PA1797 (hypothetical protein): enables, IBA

Genes annotated directly: enables, IEA (5):
mrcB, pbpC, ftsI, dacC, pbpA
